Gene-disease associations from all sources, text mining included, DisGeNET
Organism: Homo sapiens

Ileoanal Pouches: MUC1, MUC5AC
Ileocolic intussusception: TPM3
Iliac crest serration: GPX4, PAM16, DYM
Iliac crest spur: LMX1B
Iliofemoral deep vein thrombosis: C20orf181
Illusions, Visual: PAFAH1B1, YWHAE, SF3B1, TET2, ASXL1
Imbalance of constituents of food intake: APOE
Iminoglycinuria: SLC6A19, SLC36A2, SLC6A20, SLC6A18
Immature Ovarian Teratoma: AVP, ESR1, TG
Immersion Related Epilepsy: SLC1A1
Immune Deficiency Disease: IL2RG, RAG1
Immune Disorders, Nervous System: MCAM, EOMES
Immune Hemolytic Anemia: FCGR2A, FCGR2B, FCGR2C
Immune Hydrops Fetalis: CCBE1
Immune complex nephritis: C3
Immune diffusion: B4GALNT1, BBS1, ZDHHC24
Immune dysfunction with T-cell inactivation due to calcium entry defect 1: ORAI1, RAI1
Immune dysfunction with T-cell inactivation due to calcium entry defect 2: STIM1, NFKB2, ORAI1
Immune neutropenia: FCGR3B, ELANE, FCGR3A
Immunodeficiency associated with other specified major defects: FOXN1
Immunodeficiency due to Defect in CD3-Epsilon: CD3E
Immunodeficiency due to Defect in CD3-Zeta: CD247
Immunodeficiency due to Defect in MAPBP-Interacting Protein: LAMTOR2
Immunodeficiency following hereditary defective response to Epstein-Barr virus: SH2D1A
Immunodeficiency syndrome, variable: HELLS, CDCA7, DNMT3B
Immunodeficiency with thymoma: CD19
Immunodeficiency without anhidrotic ectodermal dysplasia: IKBKG, ADAM17
Immunoglobulin A measurement: HLA-DQA1, HLA-DQA2, CLEC16A, IFIH1
Immunoglobulin A2 deficiency: IGHA1
Immunoglobulin G subclass deficiency (finding): SPATA5
Immunoglobulin G2 deficiency: IFNG, IGH, IGHG3, IL2
Immunoglobulin G3 deficiency: IGHG3, SCO1
Immunoglobulin G4 deficiency: IGHG3, SCO1
Immunoglobulin a deficiency 2: TNFRSF13B
Immunoglobulin deposition disease: CRP, IGHA1, MYD88, SAA1, TTR
Immunoproliferative Disorders: PDE4A
Impaired ADP-induced platelet aggregation: P2RY12, HPS6, MED12L
Impaired Ig class switch recombination: CD40, CD40LG, UNG, AICDA
Impaired ability to form peer relationships: SNRPN, NLGN3, NLGN4X
Impaired antigen-specific response: PMM2
